NFIA (nuclear factor I A)
Homo sapiens, ChEA3 tissue library, pancreas

Content: genes co-expressed with the factor in samples of this tissue

Co-expressed genes (300):
ENTPD1, CD34, ZC3H13, RSF1, NFIB, IGSF6, TRIM38, FILIP1, LAIR1, ATRX, SPARCL1, TNRC6C, PLEKHO2, AKAP13, LPP, SP100, CIITA, TAOK3, MS4A7, RBMS3, BOD1L1, HLA-DPA1, BPTF, FES, EXOC3L2,
RAMP3, P2RX7, VWF, CAMK1D, CSF1R, BDP1, ACKR1, ELN, NSRP1, PCSK7, R3HDM2, C1R, KANK3, SHE, NFIC, SCAF11, SYNPO, CYTH4, CD4, GPR155, TNFSF12, ITPKB, FLT3LG, C5AR1, SCAPER,
BTN3A2, ACSS1, ITGAM, IRAG1, RBM41, ARPIN, KANK2, PRAM1, STAT5A, FBLN5, RHOJ, OSBPL5, HLA-DMA, MYO1F, CEP112, GABPB2, TMT1A, HLA-DPB1, C4A, ZCCHC24, GOLGB1, ADAP2, TMEM106A, FGD2, UACA,
TMEM204, TNXB, ROCK1, NOSTRIN, CWF19L2, HSPA12B, SYT15, PHACTR4, MKNK1, SYK, BBX, AKAP9, EEA1, C2, NOTCH2NLA, PPP1R12A, CLEC7A, ARID4A, NCOR1, GNL3L, ROCK2, SCIMP, NOS3, RASIP1, IFI16,
TLCD2, SHROOM4, TAF3, RP11-848G14.5, JAK3, CD84, ANKRD12, NIPBL, ITSN2, CD74, PITPNM3, LGALS9, BRD10, CROCCP3, TCHP, APLNR, TRIP11, NLRC3, PRELP, PIP5K1C, TNFRSF1B, PTPN7, NPR1, MINDY2, CLEC2D,
GJA5, LILRB1, UBE2CP3, ACVRL1, OLFML2B, PTPN18, ARID4B, FMNL3, NOD1, LRRC37A2, MOB3A, ANKDD1A, PTPRB, DTX1, IRF1, TRIM22, CSF3R, SCARF1, APOBR, SLTM, EHBP1L1, C3orf62, FGD5, CHD3, TCEA3,
NCKAP1L, CEP135, SPI1, MAST3, TSHZ2, BLNK, LRRCC1, CEP290, CNTRL, ZBTB7A, HK3, LAPTM5, SPN, NBPF14, CTD-2207O23.3, HMBOX1, MPHOSPH8, ARL17B, TGFB1I1, LIMS2, PTPRE, APOL3, ADCY4, ART4, SYNE2,
BAZ2B, C22orf46P, IGF1, CASP8AP2, MAOB, PTPN6, CCDC69, MT-ND5, RGS1, NHSL2, NBPF10, ACAP1, HAVCR2, NAIP, C1QB, HLA-DRA, LRRFIP1, SH3BP2, ITGA7, ADGRA2, CARD8, TCF4, CARD6, TIE1, SH2D3C,
LSP1, VENTX, CTSS, ARHGEF15, C1QC, MT-CYB, TNS2, ANKRD26, GPR82, SLC11A1, DMPK, ARHGAP26, ZFP91-CNTF, C1QTNF5, CCDC66, PALMD, RIN3, PPM1M, PSTPIP1, MYLK, C1QA, LPAR6, LRRC25, SP140L, SP110,
NEMF, UBA7, KBTBD12, LILRA6, PHF14, INPP5D, LILRB3, GFOD1, GANC, RP11-351O1.3, CROCC, CFLAR, CTB-159G17.4, DYNC2I1, HLA-DMB, PURA, PRRC2C, POU2F2, PHYKPL, CAPN3, CLDN5, NUDT19P5, SLC27A1, SLC8B1, ABI3,
TRAF5, BCLAF3, IKZF3, ZBTB47, RFTN1, SEMA4A, AKNA, ZNF605, PPP1R12B, PHACTR1, TRIM56, RFTN2, GGT5, ZNF766, SCAND2P, CLEC14A, CCDC9, PPFIBP1, DNAAF9, FLT4, MLKL, NDRG2, NBPF19, ZMAT1, DGKH,
CCDC144BP, MLXIP, RUNX3, SEMA3G, MS4A14, GCC2, ZNF276, BGN, ABTB1, GGT6, SIPA1, NOTCH4, RP11-252A24.2, YPEL3, SEPTIN4, C1S, CEP295, CNTLN, PHLDB1, KCNE3, PPP1R12C, PTPRC, HLA-DQB1, GMIP, USP4
